Relations of Homo sapiens DMD in MSigDB transcription factor motif sets, through Pathway Commons

DMD has its expression controlled by AHR; AR; ATF2; ATP12A; BACH2; CDX2; CEBPA; CEBPB; CEBPD; CRX; CUX1; DBP; E2F1; E2F4; ESRRA; FOXA1; FOXA2; FOXD3; FOXF2; FOXI1; FOXJ1; FOXJ2; FOXM1; FOXO1; FOXO4.
DMD has its expression controlled by FOXQ1; GATA1; GATA3; GATA4; GFI1; HAND1; HLF; HNF1A; HNF4A; HOXA4; HOXA9; HSF1; HSF2; IRF1; IRF7; JUN; KAT2B; LEF1; LHX3; MAFG; MAZ; MECOM; MEF2A; MEIS1; MIF.
DMD has its expression controlled by MYB; MYOD1; NF1; NFE2L1; NFE2L2; NFIL3; NKX2-1; NR1H4; NR2F2; NR6A1; PAX2; PAX4; PAX5; PAX6; PAX8; PBX1; PDX1; PITX2; POU1F1; POU2F1; POU3F1; POU3F2; PRRX2; PTF1A; RB1.
DMD has its expression controlled by REPIN1; RFX1; RORA; RXRA; RXRB; SOX9; SRF; STAT1; STAT5A; TAL1; TBP; TCF3; TCF4; TEAD1; TFAP4; TFDP1; TFDP2; TP53; VDR; VSX1; ZBTB18; ZEB1.